Organism: Homo sapiens
Source: ChEA3 tissue library, skin
Content: genes co-expressed with the factor in samples of this tissue

Co-expressed genes (299):
EXT1, TRAM2, CITED2, AC008522.1, VASN, HIC1, CACNA1C, RGMB, KANK2, NRP1, RASA3, LRP1, ATP2B4, TRIOBP, MMP2, ADGRA2, RAB11FIP5, TBX3, KCTD10, AHRR, COL6A3, NAV1, FBN1, PARVA, PDGFRB,
ZCCHC24, JCAD, CHPF2, GREM1, MYADM, PAM, MXRA8, DDR2, EHD2, CTIF, COL12A1, NFIX, TEAD1, MRC2, TNS2, PALM2AKAP2, AFAP1, MAP3K12, DAB2, ATP8B1, SYDE1, EVC, TRIO, NFIC, KIRREL1,
TWIST2, TMEM119, NFATC4, CD248, COL6A2, PCDHGB5, ANPEP, CSF1, SSH1, SSTR1, LMO7, PIP5K1C, ARHGAP17, TNFRSF1A, LTBP2, MTCL2, PHLDB1, TNS3, CCN1, GIT2, FAM20C, COL6A1, MKX, ADAMTS2, PCDHGB7,
MTSS2, MAN2B2, CYB5R3, FBLN2, EMILIN1, BACE1, CREB3L1, ADAMTSL1, NDST1, ALDH3B1, PRRX1, CCBE1, FRMD6, ENG, ISLR, PEAK1, LRP10, LAMB2, CNTNAP1, SYNJ2, PCOLCE, CAVIN1, COLEC12, DRAM1, SNX19,
LOXL1, PACS1, TLN1, ARHGAP22, CERCAM, KCNMA1, CDH11, RUSC2, VIM, MTCL1, MAP4, SCARF2, COL1A2, DCLK2, ERGIC1, MRGPRF, EFEMP2, FARP1, IGFBP4, PRKCA, ARHGAP35, FLNC, MAVS, DMPK, MXRA7,
RUNX1, PSG4, KIAA1549L, TGOLN2, TGFB1I1, VSTM4, KLC1, FBLN5, ZBTB47, PCDH18, THY1, TMEM47, AMOTL2, DENND5A, MXRA5, ANXA6, ADAM33, GLIS2, MECP2, LAMC1, AEBP1, SNX29, ATP8B2, ADGRE5, CTDSP2,
MGRN1, LMNA, SLIT3, GALNT10, EVA1B, CEMIP, CCDC71L, ADD1, DKK3, CLMP, MAML2, LMOD1, GPR17, ANXA11, SMPD1, NEK6, MGAT1, LOX, NFASC, RIN3, FN1, RCN3, MYOF, ALPK2, FMN2,
MGLL, CCDC80, LAMA4, HEG1, GDNF, IRAG1, CLIP3, SEC24D, SLC16A3, MAP1A, ADAMTS1, CREB3L2, GREM2, RECK, SSC5D, HGSNAT, THRA, MVP, SPEG, NCOR2, TNS1, LAMA2, MEF2D, SEPTIN11, NID1,
LAYN, PEA15, ABL1, MYL9, ZYX, RFTN1, PDGFRA, FKBP10, OSBPL5, CCND1, NUMBL, PLPP3, TLN2, TRIM56, PLXND1, SGSH, ABLIM3, MYLK, GAS6, MYO1C, MCFD2, SOCS5, CYBRD1, TBC1D2B, CUEDC1,
C6orf89, FBXL7, SH3BP5L, DAAM2, HTRA1, RIPOR1, STARD13, ZMIZ1, B3GNT9, RBMS2, CLEC11A, S100A4, COL1A1, COL5A2, SHROOM3, SLC39A13, RPTOR, GRK5, TSPAN5, IL1R1, ATP6V0CP3, YBX1P4, NID2, MARCHF4, TMEM127,
LPAR1, ARHGEF25, STC2, SRCAP, DSEL, TYRO3P, SKI, RUFY1, TNFSF12, PDE1C, PDLIM7, DLC1, VGLL3, LPIN2, PLBD2, PRSS12, TPCN1, LZTS2, TIMP2, LTBP3, HDAC7, C1R, SVEP1, PLIN3, GPR176,
ASPH, CPXM2, CTD-2228K2.1, STS, ANKRD52, SCN8A, SAMD11P1, ANGPTL2, BRI3, LBH, PLEKHO1, TBC1D20, LASP1, GBF1, CALHM2, SAPCD2P3, TNRC18, RAB3IL1, SMAD7, CALD1, RTL8C, PPP1R26P1, MICAL2, SNX9

Transcription factor: ZHX3 (zinc fingers and homeoboxes 3)
